Phenotype: hyperosmotic stress resistance: decreased (glucitol)
Species: Saccharomyces cerevisiae S288C
Database: Saccharomyces Genome Database phenotype annotations
Parent terms: is a hyperosmotic stress resistance: decreased

Genes whose perturbation gives this phenotype (22):
- ACT1 (actin): conditional, classical genetics, permissive temperature PMID:15254266; unspecified, classical genetics PMID:15254266
- ARC35 (Arc35p): conditional, classical genetics, permissive temperature PMID:15254266
- CBC2 (nuclear cap-binding protein subunit CBC2): null, homozygous diploid, systematic mutation set, moderate growth defect PMID:16729036
- CDC37 (Hsp90 co-chaperone CDC37): reduction of function, classical genetics, osmosensitive PMID:17220467
- CKA2 (casein kinase 2 catalytic subunit CKA2): conditional, classical genetics, permissive temperature, osmosensitive PMID:17220467
- DLD2 (D-lactate dehydrogenase): null, classical genetics, similar results with 1.2 M NaCl PMID:15158445
- FYV5 (Fyv5p): null, homozygous diploid, systematic mutation set, moderate growth defect PMID:16729036
- HOG1 (mitogen-activated protein kinase HOG1): null, homozygous diploid, systematic mutation set, moderate growth defect PMID:16729036; conditional, classical genetics, in presence of inhibitor (12uM 1-NM-PP1, an adenine analog) PMID:16896207
- HSP82 (Hsp90 family chaperone HSP82): reduction of function, classical genetics PMID:16487343
- INP51 (phosphoinositide 5-phosphatase INP51): null, classical genetics, growth partially inhibited PMID:9438131
- INP52 (phosphatidylinositol-3-/phosphoinositide 5-phosphatase INP52): null, classical genetics, growth partially inhibited PMID:9438131
- LAS17 (actin-binding protein LAS17): null, classical genetics, permissive temperature (25°C) PMID:9742397; conditional, classical genetics, permissive temperature PMID:15254266
- NHA1 (Nha1p): reduction of function, classical genetics PMID:16402204
- OPI9 (Dubious open reading frame; unlikely to encode a functional protein, based on available experimental and comparative sequence data; partially overlaps the verified ORF VRP1/YLR337C): null, homozygous diploid, systematic mutation set, moderate growth defect PMID:16729036
- PAC10 (tubulin-binding prefolding complex subunit PAC10): null, classical genetics, permissive temperature (25°C) PMID:16415341
- PBS2 (mitogen-activated protein kinase kinase PBS2): null, homozygous diploid, systematic mutation set, moderate growth defect PMID:16729036
- PLC1 (phosphatidylinositol phospholipase C): null, classical genetics, permissive temperature (23°C) PMID:8395015
- RIM15 (protein kinase RIM15): null, classical genetics PMID:19383711
- RSA1 (Rsa1p): null, homozygous diploid, systematic mutation set, moderate growth defect PMID:16729036
- VRP1 (Vrp1p): null, classical genetics PMID:15254266
- YDL118W: null, homozygous diploid, systematic mutation set, moderate growth defect PMID:16729036
- YML122C (uncharacterized protein): null, homozygous diploid, systematic mutation set, moderate growth defect PMID:16729036
